microRNA set: CDRT15L2
Species: Homo sapiens
Database: miEAA, miRTarBase mature

microRNAs (1):
hsa-miR-335-5p
